SHOX (SHOX homeobox)
Homo sapiens, ChEA3 tissue library, muscle

Content: genes co-expressed with the factor in samples of this tissue

Co-expressed genes (300):
GPM6A, RP11-38O23.4, BTBD7P1, DNASE1, NACA4P, RNF168, CD47, NCALD, LRAT, GON4L, GMFB, PARD6B, CADM1, ZNG1C, DPPA4, BTBD9, NEDD9, RPL5P22, RPS3AP44, RPL7P10, AC002310.17, GDPGP1, RP3-375P9.2, VDAC1P8, RPLP0P2,
HYCC1, RPL5P12, RP4-569D19.5, PSG2, RPS2P2, RPL17-C18orf32, AC004692.5, RPSAP29, PPIAP31, RPL12P42, RPL10P5, RP11-159H22.1, CSF2RA, NPM1P41, AB019441.29, AC073900.4, SLC4A1, RPS11P7, RPSAP4, RPS4XP8, PPEF1, AC004129.9, PPIAP11, RP11-312J18.3, RP11-445P17.5,
RP11-452G18.1, RPL12P13, RPL14P3, RPL23AP75, RP5-928E24.4, RPS10P28, RPL12P16, SNRPD1, MAGEA3, YME1L1P1, AP000568.2, RPL27AP5, NEUROD2, HNRNPA3P3, RPS2P35, RP11-941H19.2, AC009961.2, RP11-14K2.1, GS1-21A4.2, RP11-6K23.1, KCNJ3, RPL5P5, DPP6, RP11-79L9.2, MAGEA12,
RPL5P3, RPS3AP52, LPAR4, TTC17, RPS3AP49, PABPC3, BTF3P10, RP3-347M6.2, RPL7P48, RAD54L2, RP11-200A13.2, GAGE12J, HNRNPA1P22, NEUROD1, RPL12P32, CTD-2090I13.3, CTD-2063L20.1, RP11-568J23.1, RP11-438P9.2, RP11-561B11.1, SETP16, RPL5P28, RPL21P11, EEF1A1P20, RPS10P3,
LRRC69, HMGB1P42, RPL12P38, TATDN1, RPSAP76, CTD-2311A18.1, CTD-2013N17.1, RPL31P49, CFAP251, RPS7P10, IFT22, HNRNPA1P38, HORMAD1, EEF1A1P33, RP3-486D24.1, PRELID3BP11, RPSAP48, RPSAP19, RP11-592N21.1, CKS1BP6, RPS26P54, RPL23AP15, PPIAP26, RP11-156F23.2, RP11-953B20.2,
RP5-859M6.1, ASS1P9, DNAJC2, RP11-36C20.1, THRAP3P1, KLRC2, EEF1A1P13, AC090602.2, RP11-419M24.5, RP11-436H11.1, UTP23, RAC1P5, RP11-8J23.1, AC092569.2, RP1-292B18.1, PTMAP3, SINHCAFP3, RP11-84H6.1, AC073310.4, RPL3P1, RPSAP61, AC016712.2, RP11-7D5.2, MAGEA10, RP11-796G6.1,
AC073464.11, RPL15P2, RPL17P26, ZNF90, EIF4A1P5, HNRNPA1P5, ZNG1E, RPS10P5, RP11-372E1.1, RPS10P14, HNRNPA1P30, TSLIG1, HNRNPA3P6, NPM1P31, CT45A3, RPL23AP57, HEPACAM, RPSAP3, HNRNPA1P54, RP11-386G11.11, NPM1P36, CT45A2, RPL17P41, RPL12P6, RP11-778D9.4,
AL022344.2, RPL23AP71, CMB9-22P13.1, HNRNPA3P14, XRCC6P4, HS3ST1, RPS10P27, MAGEA6, RP11-494M8.1, RP11-129B9.1, PPIAP1, SSBP1, ZNF736P6Y, RPL21P112, RP11-416L21.1, RPS3AP25, RPL7AP58, RPL3P7, AC068522.4, RPL12P35, RPL21P111, FAM133B, RPL12P33, EEF1A1P22, RPL31P11,
STAG2, RP11-325P15.2, HMGB1P13, SUB1P3, BTF3P5, AC093698.1, DSCR4, SMIM7, RPL12P14, RP11-248J23.5, RP11-533F5.2, DSCR8, AC092798.2, MTBP, ATP5MC2P4, RP11-354K4.1, RP11-561N12.2, TIPIN, CSAG1, AC074121.4, HNRNPA1P64, RP11-745A24.2, RPL3P9, RP11-522B15.6, SNX22,
RPL12P8, RP11-335F8.2, ANKRD26P1, RP11-332G1.1, RPL5P27, RP11-97C18.1, CT45A1, RPL35AP35, NSRP1, ANKRD30BP3, WDR12, HNRNPA1P2, EIF2S2P2, RP11-713C19.2, NPM1P39, HSPD1P2, MAGEA2, RPL21P9, SNRPEP5, RP11-522B15.1, RP11-715J22.1, MAGEA11, NUP35, HNRNPA1P51, RP11-655B23.1,
XRCC6P3, ZYG11A, XAGE1B, MESTP4, SLC25A5P8, RP11-130L8.3, MED15P1, ANP32BP1, RPL21P1, B3GAT2, HNRNPA3P13, RPSAP2, EDN3, HNRNPA1P6, EIF4A1P3, PRRG3, CCDC74BP1, RPL23AP2, RP11-114H7.1, RP11-124D9.1, RP5-827C21.1, KLRC3, ST13P12, NXPH1, RPL7P33,
RPL12P12, RP11-267D19.2, CBX3P1, RP11-584P21.4, INIP, RP11-113A11.1, GAGE2A, RP11-501C14.9, RP11-706O15.8, HNRNPA1P39, RPL5P18, RP11-20O24.4, CIMIP2A, FKBP4P7, RPL17P33, RPS3AP5, RP11-274E7.2, RGS16, OR7E28P, PSMB1, PTTG3P, CNNM2, SLC25A5P2, HNRNPA1P32, SEM1
